Organism: Homo sapiens
Source: DSigDB
Evidence: ChEMBL activity

Targets (5):
- EHMT2 (euchromatic histone lysine methyltransferase 2): Potency 3548.1 nM
- CYP3A4 (cytochrome P450 family 3 subfamily A member 4): Potency 31622.8 nM
- NFE2L2 (NFE2 like bZIP transcription factor 2): Potency 25929.0 nM
- KDM4A (lysine demethylase 4A): Potency 56234.1 nM
- MAPT (microtubule associated protein tau): Potency 15848.9 nM

Compound: oxyphenbutazone
